Artery endothelial cell, Kidney
Homo sapiens, CellMarker 2.0

Papers: How Many Cell Types Are in the Kidney and What Do They Do. Annual review of physiology 2021 (PMID 34843404)
Tissue: Kidney
Condition: normal

Marker genes (7):
- BMX (BMX non-receptor tyrosine kinase): review (PMID 34843404)
- CXCL12 (C-X-C motif chemokine ligand 12): review (PMID 34843404)
- FBLN2 (fibulin 2): review (PMID 34843404)
- GJA5 (gap junction protein alpha 5): review (PMID 34843404)
- MGP (matrix Gla protein): review (PMID 34843404)
- SOX17 (SRY-box transcription factor 17): review (PMID 34843404)
- TRPV4 (transient receptor potential cation channel subfamily V member 4): review (PMID 34843404)
